stearoyl-CoA 9-desaturase activity
Xenopus tropicalis, Gene Ontology annotations

Catalysis of the reaction: 2 Fe(II)-[cytochrome b5] + 2 H+ + O2 + octadecanoyl-CoA = (9Z)-octadecenoyl-CoA + 2 Fe(III)-[cytochrome b5] + 2 H2O.

Identifier: GO:0004768
Parent terms: is a acyl-CoA desaturase activity
Aspect: molecular function
Evidence codes: IBA biological aspect of ancestor; IEA electronic annotation

Genes annotated directly (1):
- scd (stearoyl-CoA desaturase (delta-9-desaturase)): enables, IEA; IBA
